thymus/parathyroid primordium
Mus musculus, Alliance of Genome Resources curated wild-type expression

Identifier: EMAPA:35865
Parent terms: is a foregut gland primordium; part of gut
Aspect: anatomical structure

Genes expressed here (18):
- Pth (parathyroid hormone): (TS20, RNA in situ) PMID:21203493
- Ikzf1 (IKAROS family zinc finger 1): (TS19, immunohistochemistry) PMID:11526101
- Smad9 (SMAD family member 9): (TS19, immunohistochemistry) PMID:20043899
- Tcf21 (transcription factor 21): (TS19, RNA in situ) PMID:9545521
- Foxn1 (forkhead box N1): (TS19, RNA in situ) PMID:15680353; (TS19, RNA in situ) PMID:20043899; 6 more
- Nog (noggin): (TS19, knock-in reporter) PMID:16517216
- Pax1 (paired box 1): (TS19, RNA in situ) PMID:15680353
- Cxcl12 (C-X-C motif chemokine ligand 12): (TS20, immunohistochemistry) PMID:27060907
- Ccl25 (C-C motif chemokine ligand 25): (TS19, immunohistochemistry) PMID:20043899; (TS20, immunohistochemistry) PMID:27060907
- Ptprc (protein tyrosine phosphatase receptor type C): (TS19, immunohistochemistry) PMID:18769712; (TS19, immunohistochemistry) PMID:20043899
- Bmp4 (bone morphogenetic protein 4): (TS19, knock-in reporter) PMID:16517216
- Krt8 (keratin 8): (TS19, immunohistochemistry) PMID:19135046; (TS20, immunohistochemistry) PMID:27060907
- Smad5 (SMAD family member 5): (TS19, immunohistochemistry) PMID:20043899
- Fn1 (fibronectin 1): (TS19, immunohistochemistry) PMID:11526101
- Smad1 (SMAD family member 1): (TS19, immunohistochemistry) PMID:20043899
- Aldh1a1 (aldehyde dehydrogenase family 1, subfamily A1): (TS19, immunohistochemistry) PMID:10570467
- Emg1 (EMG1 N1-specific pseudouridine methyltransferase): (TS19, RNA in situ) PMID:20858271
- Gcm2 (glial cells missing homolog 2): (TS20, RNA in situ) PMID:21203493; (TS19, RNA in situ) PMID:30982661; 6 more
